Disease: autosomal dominant dyskeratosis congenita 1
Species: Homo sapiens
Database: Rat Genome Database disease ontology annotations
Description: A dyskeratosis congenita that has material basis in an autosomal dominant mutation of the TERC gene on chromosome 3q26.2.
Identifier: DOID:0070014
Synonyms: DKCA1; Dyskeratosis Congenita, Scoggins Type
Parent terms: is a Autosomal Dominant Dyskeratosis Congenita
Evidence codes: IAGP association of genotype and phenotype

Genes annotated directly (6):
- INPP4A (inositol polyphosphate-4-phosphatase type I A): IAGP from ClinVar PMID:15849264
- LOC110806306: IAGP from ClinVar PMID:15082312
- RTEL1-TNFRSF6B (RTEL1-TNFRSF6B readthrough (NMD candidate)): IAGP from ClinVar PMID:28492532
- TERC (telomerase RNA component): IAGP from ClinVar; IAGP from OMIM; IAGP from ClinVar PMID:10721988; 6 more
- TERT (telomerase reverse transcriptase): IAGP from ClinVar PMID:15814878; IAGP from ClinVar PMID:16247010; IAGP from ClinVar PMID:20301779; 3 more
- TINF2 (TERF1 interacting nuclear factor 2): IAGP from ClinVar PMID:18252230; IAGP from ClinVar PMID:1828011; IAGP from ClinVar PMID:18669893; 2 more
